Phenotype: abnormal immature NK cell morphology
Species: Mus musculus
Database: Mouse Genome Informatics, Mammalian Phenotype annotations of single-gene genotypes
Description: any structural anomaly in the number of NK cells lacking expression of the maturation marker CD11b
Identifier: MP:0013699
Synonyms: abnormal immature natural killer cell morphology
Parent terms: is a abnormal NK cell morphology
Child terms with annotated genes: abnormal immature NK cell number (15)

Genes whose perturbation gives this phenotype (1):
- Kctd9 (potassium channel tetramerisation domain containing 9): Kctd9<em1Beij>/Kctd9<em1Beij> PMID:31024568

Further genes annotated to more specific terms (14):
Arhgef1, Arpc1b, Asb2, Bach2, Cog6, Gm36723, Gmds, H2-Q10, Il18bp, Pclaf, Pgap4, Spink14, Spink6, Ube3c
